Organism: Homo sapiens
Source: KEA3, STRING.bind library
Content: physical partners from STRING

Interacting proteins (46):
A1BG-AS1 BEX1 BIRC6 CALM3 CARD6 CARD9 CASK CASP1 CFLAR CHMP5 CYLD DLG5 GRID2IP HSP90AA1 HSPA1A HSPA1L HSPA2 HSPA6 HSPA8 IGDCC3 IKBKG IRAK1 IRF4 LNX1 MAGI3
MAP3K7 MAPK8IP3 NGF NGFR NOD1 NOD2 PATJ PAX5 PDPK1 PDZD2 PRKCI PRKCZ SGK3 SQSTM1 TAB1 TAB2 TAB3 TNFAIP3 TRAF3 TRAF6 TRIP6

Kinase: RIPK2 (receptor interacting serine/threonine kinase 2)
